Phenotype: snoRNA guided rRNA 2'-O-methylation level decreased at specific site
Species: Schizosaccharomyces pombe
Database: PomBase single-locus phenotype annotations
Description: A cellular process phenotype in which the 2'-O-methylation level of a nucleotide at a specific site in an rRNA molecule is lower than normal.
Identifier: FYPO:0008436
Parent terms: is a abnormal snRNA modification

Genes whose perturbation gives this phenotype (1):
- snR107: snR107-21ntdelta (partial_nucleotide_deletion, Not assayed or wild type, gel electrophoresis) PMID:40185772; snR107-ASE2mut (nucleotide_mutation, Not assayed or wild type, gel electrophoresis) PMID:40185772
